Compounds and their targets, Probes & Drugs
Organism: Homo sapiens
Each line gives the genes, then the name.

TSHR (biochemical pActivity 4.5); APOBEC3G (biochemical pActivity 5.37); APOBEC3A (biochemical pActivity 5.21) -> WAY-382088
TSHR (biochemical pActivity 4.5); CYP3A4 (biochemical pActivity 4.8) -> BISMUTH TRIBROMOPHENATE
TSHR (biochemical pActivity 4.5); IMPA1 (biochemical pActivity 4.8) -> WAY-299885
TSHR (biochemical pActivity 4.5); L3MBTL1 (biochemical pActivity 4.5) -> PD227566
TSHR (biochemical pActivity 4.5); LMNA (biochemical pActivity 4.45); HPGD (biochemical pActivity 5.5) -> PD230072
TSHR (biochemical pActivity 4.5); LMNA (biochemical pActivity 5.25); ALDH1A1 (biochemical pActivity 4.6) -> WAY-299194
TSHR (biochemical pActivity 4.5); MAPK1 (biochemical pActivity 5.0) -> WAY-623904
TSHR (biochemical pActivity 4.5); MAPT (biochemical pActivity 4.7); ALOX12 (biochemical pActivity 5.3) -> GI-531449
TSHR (biochemical pActivity 4.5); MAPT (biochemical pActivity 5.35); MAPK1 (biochemical pActivity 5.5) -> PD231861
TSHR (biochemical pActivity 4.5); RORC (biochemical pActivity 7.1) -> WAY-334279
TSHR (biochemical pActivity 4.5); SMN1 (biochemical pActivity 8.55) -> WAY-312221
TSHR (biochemical pActivity 4.5); TP53 (biochemical pActivity 4.9); CYP2D6 (biochemical pActivity 4.5) -> Tetradecanoylcarnitine
TSHR (biochemical pActivity 4.6) -> WAY-359938
TSHR (biochemical pActivity 4.6) -> WAY-277686
TSHR (biochemical pActivity 4.6) -> WAY-329648
TSHR (biochemical pActivity 4.6) -> WAY-348818
TSHR (biochemical pActivity 4.6) -> WAY-119944
TSHR (biochemical pActivity 4.6); ALDH1A1 (biochemical pActivity 4.4); IMPA1 (biochemical pActivity 8.49) -> PD229948
TSHR (biochemical pActivity 4.6); ALDH1A1 (biochemical pActivity 4.4); SLC6A7 (cellular pActivity 6.55) -> PD217939
TSHR (biochemical pActivity 4.6); ALDH1A1 (biochemical pActivity 4.5) -> PD229149
TSHR (biochemical pActivity 4.6); ALDH1A1 (biochemical pActivity 4.55) -> PD226339
TSHR (biochemical pActivity 4.6); ALDH1A1 (biochemical pActivity 4.6) -> WAY-310757
TSHR (biochemical pActivity 4.6); AMPC (biochemical pActivity 4.0); MAPT (biochemical pActivity 7.0) -> PD226996
TSHR (biochemical pActivity 4.6); FTL (biochemical pActivity 4.55); HPGD (biochemical pActivity 4.85) -> WAY-646031
TSHR (biochemical pActivity 4.6); LEF (biochemical pActivity 5.0); NPSR1 (biochemical pActivity 5.0) -> WAY-307048
TSHR (biochemical pActivity 4.6); LMNA (biochemical pActivity 7.05) -> PD132909
TSHR (biochemical pActivity 4.6); NS1 (biochemical pActivity 5.2); ALDH1A1 (biochemical pActivity 6.4) -> PD227505
TSHR (biochemical pActivity 4.6); POLB (biochemical pActivity 4.1); ALDH1A1 (biochemical pActivity 5.3) -> WAY-273325
TSHR (biochemical pActivity 4.6); RORC (biochemical pActivity 4.9); FBA (biochemical pActivity 4.8) -> PD006150
TSHR (biochemical pActivity 4.6); TP53 (biochemical pActivity 8.3) -> TEREPHTHALIC ACID
TSHR (biochemical pActivity 4.6); TRPM3 (biochemical pActivity 4.98); CAWG_05553 (cellular pActivity 5.33) -> ML138 Analog
TSHR (biochemical pActivity 4.7) -> METHYL METHANESULFONATE
TSHR (biochemical pActivity 4.7) -> WAY-273618
TSHR (biochemical pActivity 4.7) -> BUTYL CHLORIDE
TSHR (biochemical pActivity 4.7) -> PD233035
TSHR (biochemical pActivity 4.7) -> p-tert-Butyl toluene
TSHR (biochemical pActivity 4.7); ALDH1A1 (biochemical pActivity 4.45) -> Methylenebisacrylamide
TSHR (biochemical pActivity 4.7); FTL (biochemical pActivity 4.9) -> WAY-322974
TSHR (biochemical pActivity 4.7); MAPK1 (biochemical pActivity 4.7); NPSR1 (biochemical pActivity 4.9) -> WAY-347051
TSHR (biochemical pActivity 4.7); MAPT (biochemical pActivity 4.45); NPSR1 (biochemical pActivity 5.0) -> PD230885
